Compound: ALPIDEM
Species: Homo sapiens
Database: DSigDB
Evidence: PubChem bioassay activity

Targets (1):
- PPARG (peroxisome proliferator activated receptor gamma)
